Organism: Homo sapiens
Source: DIANA-TarBase v9

Targets supported by HITS-CLIP (120):
ACTN1, ADAMTSL3, AFF4, AHCYL2, ALDH5A1, AP2B1, APBB2, ARL4C, ATP8A1, BNIP2, C4orf46, CACNA2D1, CCDC28A, CCNY, CIC, CLTC, CRAMP1, CUTA, CYP2U1, DCAF6, DDX1, DHX40, DORIP1, EFR3B, ELOVL4,
EPHA3, EXOC6, FAM171A1, FASN, FBXL5, FLNB, FNIP1, FUBP1, GABARAPL2, GLT1D1, GOLGA8A, GPR107, H2BC11, HECTD1, HECTD4, HIVEP3, HNRNPH3, IDH1, IER5, IVNS1ABP, KBTBD6, KCNV1, KLHL9, KPNA1, LGALS3,
LHX2, LONRF1, LRRC17, MAB21L1, MACIR, MAP2, MAP4K5, MAPK14, MAPRE1, MARCHF6, MDM4, MEF2D, MLLT3, MYH10, NAA30, NETO2, NFIA, NFIC, NOL4, NR4A2, NRCAM, NUDT9, NUP205, NXF1, PCDH9,
PEG3, PHF6, PHIP, POU2F1, PPFIA2, PPP4R2, PPP6C, PRKCE, PRKX, PTPN13, PTPRZ1, RBFOX2, RHOBTB3, RICTOR, RNF144A, RNF180, RUNX1T1, SCRN1, SEMA4C, SEPTIN3, SIK2, SLC1A2, SLC38A1, SOX11, SPTAN1,
SRSF10, SRSF8, SYT1, TANC2, TBL1XR1, TET3, TM2D3, TMEM167A, TTC3, TTC9C, UBE2Z, UGGT1, USP24, WDFY3, WDR47, XPR1, ZBED8L, ZNF148, ZNF180, ZNF462

microRNA: hsa-miR-891a-5p
